sulfur amino acid metabolic process
Drosophila melanogaster, Gene Ontology annotations

The chemical reactions and pathways involving amino acids containing sulfur.

Identifier: GO:0000096
Synonyms: sulfur amino acid metabolism; sulphur amino acid metabolic process; sulphur amino acid metabolism
Parent terms: is a sulfur compound metabolic process; is a carboxylic acid metabolic process
Child terms with annotated genes: sulfur amino acid biosynthetic process (7); sulfur amino acid catabolic process (2); L-methionine metabolic process (17); homocysteine metabolic process (17)
Aspect: biological process
Evidence codes: NAS non-traceable author statement

Genes annotated directly (2):
- MsrA (Methionine sulfoxide reductase A): involved in, NAS PMID:8253272
- Cth (Cystathionine gamma-lyase): involved in, NAS PMID:8253272

Further genes annotated to more specific terms (20):
CG1440 Sardh Enoph Adi1 CG7560 Sam-S CG5493 CG11334 Gnmt Cbs Bhmt CG10621 AhcyL2 Ahcy Mtap AhcyL1 CG14882 CG31115 Dark CG11134
